Organism: Homo sapiens
Source: miEAA, miRPathDB GO Biological process mature

microRNAs (11):
hsa-miR-5000-5p hsa-miR-155-5p hsa-miR-29b-3p hsa-miR-222-3p hsa-miR-29c-3p hsa-miR-21-5p hsa-miR-182-5p hsa-miR-17-3p hsa-miR-29a-3p hsa-miR-221-3p hsa-miR-494-3p

microRNA set: TRAIL-activated apoptotic signaling pathway
